Organism: Bos taurus
Source: Gene Ontology annotations
Aspect: biological process
Evidence codes: IEA electronic annotation

Genes annotated directly (2):
- RHOT1 (ras homolog family member T1): involved in, IEA
- RHOT2 (ras homolog family member T2): involved in, IEA

Further genes annotated to more specific terms (11):
ACTR10, ARMCX3, HDAC6, HIF1A, HSBP1, KIF5A, KIF5B, KIFBP, MGARP, NEFL, SPAST

GO term: establishment of mitochondrion localization, microtubule-mediated
The directed movement of the mitochondrion to a specific location, by a process involving microtubules.
Identifier: GO:0034643
Synonyms: establishment of mitochondrion localisation, microtubule-mediated; microtubule-mediated mitochondrion localization; mitochondrial localization, microtubule-mediated
Parent terms: is a microtubule-based movement; is a establishment of mitochondrion localization
Child terms with annotated genes: mitochondrion transport along microtubule (13)
